# positive regulation of C-C chemokine receptor CCR7 signaling pathway (GO:1903082)

Organism: Homo sapiens
Source: miEAA, GO Annotations indirect mature

microRNAs (1):
hsa-miR-34a-5p
